mitochondrial complex V (ATP synthase) deficiency nuclear type 7
Mus musculus, Alliance of Genome Resources disease annotations

A mitochondrial complex V (ATP synthase) deficiency that has material basis in homozygous or compound heterozygous mutation in the ATP5PO gene on chromosome 21q22.11.

Identifier: DOID:0070464
Synonyms: ATP5PO-RELATED CONDITION; MC5DN7
Parent terms: is a autosomal recessive disease; is a mitochondrial complex V (ATP synthase) deficiency
Evidence codes: IEA electronic annotation

Associated genes (1):
- Atp5po (ATP synthase peripheral stalk subunit OSCP): implicated via orthology, IEA based on ATP5PO (Hsa)
